peroxisome (GO:0005777)
Homo sapiens, miEAA, GO Annotations indirect mature

microRNAs (1078):
hsa-let-7a-5p, hsa-let-7b-5p, hsa-let-7c-5p, hsa-let-7d-5p, hsa-let-7e-5p, hsa-let-7f-5p, hsa-let-7g-5p, hsa-let-7i-5p, hsa-miR-1-3p, hsa-miR-1-5p, hsa-miR-101-3p, hsa-miR-103a-3p, hsa-miR-106a-3p, hsa-miR-106a-5p, hsa-miR-106b-3p, hsa-miR-106b-5p, hsa-miR-107, hsa-miR-10a-5p, hsa-miR-1179, hsa-miR-1180-5p, hsa-miR-1182, hsa-miR-1183, hsa-miR-1197, hsa-miR-1200, hsa-miR-1205,
hsa-miR-1207-3p, hsa-miR-1207-5p, hsa-miR-1208, hsa-miR-122-3p, hsa-miR-122-5p, hsa-miR-1224-3p, hsa-miR-1225-3p, hsa-miR-1226-3p, hsa-miR-1227-5p, hsa-miR-1228-3p, hsa-miR-1234-3p, hsa-miR-1236-3p, hsa-miR-1237-3p, hsa-miR-1238-5p, hsa-miR-124-3p, hsa-miR-1245a, hsa-miR-1247-3p, hsa-miR-1248, hsa-miR-1249-5p, hsa-miR-1250-3p, hsa-miR-1252-5p, hsa-miR-1257, hsa-miR-125a-3p, hsa-miR-1260a, hsa-miR-1260b,
hsa-miR-1261, hsa-miR-1262, hsa-miR-1265, hsa-miR-1266-3p, hsa-miR-1267, hsa-miR-1271-3p, hsa-miR-1273h-5p, hsa-miR-1277-5p, hsa-miR-1279, hsa-miR-128-1-5p, hsa-miR-128-2-5p, hsa-miR-1281, hsa-miR-1282, hsa-miR-1286, hsa-miR-1287-5p, hsa-miR-129-5p, hsa-miR-1291, hsa-miR-1292-3p, hsa-miR-1293, hsa-miR-1294, hsa-miR-1297, hsa-miR-1298-3p, hsa-miR-1301-3p, hsa-miR-1302, hsa-miR-1303,
hsa-miR-1304-3p, hsa-miR-1305, hsa-miR-1306-5p, hsa-miR-1307-3p, hsa-miR-130a-3p, hsa-miR-130b-3p, hsa-miR-130b-5p, hsa-miR-1321, hsa-miR-1323, hsa-miR-134-3p, hsa-miR-134-5p, hsa-miR-138-5p, hsa-miR-139-3p, hsa-miR-141-3p, hsa-miR-141-5p, hsa-miR-142-3p, hsa-miR-142-5p, hsa-miR-143-3p, hsa-miR-143-5p, hsa-miR-144-3p, hsa-miR-145-5p, hsa-miR-1468-3p, hsa-miR-146b-3p, hsa-miR-1470, hsa-miR-147a,
hsa-miR-149-3p, hsa-miR-149-5p, hsa-miR-150-5p, hsa-miR-153-5p, hsa-miR-155-5p, hsa-miR-1587, hsa-miR-15a-5p, hsa-miR-15b-3p, hsa-miR-15b-5p, hsa-miR-16-2-3p, hsa-miR-16-5p, hsa-miR-17-3p, hsa-miR-17-5p, hsa-miR-181a-5p, hsa-miR-181b-5p, hsa-miR-181c-3p, hsa-miR-181c-5p, hsa-miR-181d-5p, hsa-miR-1825, hsa-miR-1827, hsa-miR-183-5p, hsa-miR-185-3p, hsa-miR-185-5p, hsa-miR-186-3p, hsa-miR-186-5p,
hsa-miR-1908-5p, hsa-miR-1909-3p, hsa-miR-190a-3p, hsa-miR-1910-3p, hsa-miR-1913, hsa-miR-1915-3p, hsa-miR-192-3p, hsa-miR-192-5p, hsa-miR-193b-3p, hsa-miR-193b-5p, hsa-miR-194-5p, hsa-miR-195-3p, hsa-miR-195-5p, hsa-miR-196a-5p, hsa-miR-196b-5p, hsa-miR-197-3p, hsa-miR-197-5p, hsa-miR-1976, hsa-miR-19a-3p, hsa-miR-19b-3p, hsa-miR-200a-3p, hsa-miR-200c-5p, hsa-miR-202-3p, hsa-miR-203b-3p, hsa-miR-204-3p,
hsa-miR-204-5p, hsa-miR-2052, hsa-miR-206, hsa-miR-20a-5p, hsa-miR-20b-3p, hsa-miR-20b-5p, hsa-miR-21-5p, hsa-miR-211-5p, hsa-miR-2116-3p, hsa-miR-2116-5p, hsa-miR-214-3p, hsa-miR-214-5p, hsa-miR-215-3p, hsa-miR-215-5p, hsa-miR-216a-5p, hsa-miR-216b-5p, hsa-miR-218-5p, hsa-miR-219a-2-3p, hsa-miR-219b-3p, hsa-miR-22-3p, hsa-miR-22-5p, hsa-miR-221-3p, hsa-miR-223-5p, hsa-miR-2276-3p, hsa-miR-2276-5p,
hsa-miR-2355-5p, hsa-miR-23a-3p, hsa-miR-23a-5p, hsa-miR-23b-3p, hsa-miR-23b-5p, hsa-miR-24-3p, hsa-miR-2467-3p, hsa-miR-25-3p, hsa-miR-2682-3p, hsa-miR-26a-5p, hsa-miR-26b-3p, hsa-miR-26b-5p, hsa-miR-27b-3p, hsa-miR-296-3p, hsa-miR-297, hsa-miR-29a-3p, hsa-miR-29b-2-5p, hsa-miR-29b-3p, hsa-miR-29c-3p, hsa-miR-301a-3p, hsa-miR-301b-3p, hsa-miR-302a-3p, hsa-miR-302b-3p, hsa-miR-302b-5p, hsa-miR-302c-3p,
hsa-miR-302c-5p, hsa-miR-302d-3p, hsa-miR-302d-5p, hsa-miR-302e, hsa-miR-302f, hsa-miR-3065-3p, hsa-miR-3065-5p, hsa-miR-3074-5p, hsa-miR-30a-3p, hsa-miR-30a-5p, hsa-miR-30b-3p, hsa-miR-30b-5p, hsa-miR-30c-1-3p, hsa-miR-30c-2-3p, hsa-miR-30c-5p, hsa-miR-30d-3p, hsa-miR-30e-3p, hsa-miR-31-5p, hsa-miR-3116, hsa-miR-3117-3p, hsa-miR-3117-5p, hsa-miR-3118, hsa-miR-3120-5p, hsa-miR-3121-3p, hsa-miR-3121-5p,
hsa-miR-3122, hsa-miR-3123, hsa-miR-3124-3p, hsa-miR-3125, hsa-miR-3126-3p, hsa-miR-3127-3p, hsa-miR-3130-3p, hsa-miR-3131, hsa-miR-3132, hsa-miR-3133, hsa-miR-3134, hsa-miR-3135b, hsa-miR-3136-3p, hsa-miR-3138, hsa-miR-3140-3p, hsa-miR-3140-5p, hsa-miR-3141, hsa-miR-3145-5p, hsa-miR-3147, hsa-miR-3148, hsa-miR-3150a-5p, hsa-miR-3150b-3p, hsa-miR-3150b-5p, hsa-miR-3151-5p, hsa-miR-3152-5p,
hsa-miR-3153, hsa-miR-3154, hsa-miR-3156-3p, hsa-miR-3157-5p, hsa-miR-3159, hsa-miR-3160-3p, hsa-miR-3160-5p, hsa-miR-3164, hsa-miR-3165, hsa-miR-3166, hsa-miR-3169, hsa-miR-3170, hsa-miR-3171, hsa-miR-3176, hsa-miR-3179, hsa-miR-3182, hsa-miR-3183, hsa-miR-3184-5p, hsa-miR-3187-3p, hsa-miR-3189-5p, hsa-miR-3190-3p, hsa-miR-3190-5p, hsa-miR-3192-3p, hsa-miR-3192-5p, hsa-miR-32-3p,
hsa-miR-32-5p, hsa-miR-3202, hsa-miR-320a-3p, hsa-miR-324-3p, hsa-miR-324-5p, hsa-miR-328-3p, hsa-miR-328-5p, hsa-miR-329-3p, hsa-miR-329-5p, hsa-miR-330-3p, hsa-miR-331-3p, hsa-miR-335-3p, hsa-miR-335-5p, hsa-miR-338-3p, hsa-miR-339-5p, hsa-miR-33a-3p, hsa-miR-33a-5p, hsa-miR-340-3p, hsa-miR-340-5p, hsa-miR-342-3p, hsa-miR-3529-3p, hsa-miR-3529-5p, hsa-miR-3605-3p, hsa-miR-3606-5p, hsa-miR-3609,
hsa-miR-361-3p, hsa-miR-3612, hsa-miR-3613-3p, hsa-miR-3614-5p, hsa-miR-3616-5p, hsa-miR-3617-5p, hsa-miR-3619-5p, hsa-miR-362-3p, hsa-miR-3620-5p, hsa-miR-3622a-5p, hsa-miR-363-3p, hsa-miR-363-5p, hsa-miR-3646, hsa-miR-3650, hsa-miR-3652, hsa-miR-3658, hsa-miR-365a-3p, hsa-miR-365b-3p, hsa-miR-3662, hsa-miR-3663-5p, hsa-miR-3664-5p, hsa-miR-3666, hsa-miR-3667-3p, hsa-miR-3668, hsa-miR-367-3p,
hsa-miR-367-5p, hsa-miR-3672, hsa-miR-3675-3p, hsa-miR-3680-3p, hsa-miR-3681-5p, hsa-miR-3688-3p, hsa-miR-3689a-3p, hsa-miR-3689b-3p, hsa-miR-3689c, hsa-miR-3689d, hsa-miR-3692-3p, hsa-miR-3692-5p, hsa-miR-371a-5p, hsa-miR-371b-5p, hsa-miR-372-3p, hsa-miR-372-5p, hsa-miR-373-3p, hsa-miR-373-5p, hsa-miR-374c-5p, hsa-miR-375-3p, hsa-miR-376a-2-5p, hsa-miR-376a-5p, hsa-miR-376b-5p, hsa-miR-376c-5p, hsa-miR-377-3p,
hsa-miR-377-5p, hsa-miR-378a-3p, hsa-miR-378a-5p, hsa-miR-379-3p, hsa-miR-379-5p, hsa-miR-381-5p, hsa-miR-383-3p, hsa-miR-3913-5p, hsa-miR-3915, hsa-miR-3916, hsa-miR-3919, hsa-miR-3922-3p, hsa-miR-3924, hsa-miR-3925-3p, hsa-miR-3926, hsa-miR-3927-3p, hsa-miR-3928-3p, hsa-miR-3929, hsa-miR-3934-3p, hsa-miR-3938, hsa-miR-3941, hsa-miR-3942-5p, hsa-miR-3943, hsa-miR-3978, hsa-miR-409-3p,
hsa-miR-411-3p, hsa-miR-411-5p, hsa-miR-423-3p, hsa-miR-423-5p, hsa-miR-424-5p, hsa-miR-4252, hsa-miR-4255, hsa-miR-4257, hsa-miR-4258, hsa-miR-4261, hsa-miR-4262, hsa-miR-4263, hsa-miR-4267, hsa-miR-4269, hsa-miR-4270, hsa-miR-4272, hsa-miR-4276, hsa-miR-4279, hsa-miR-4280, hsa-miR-4284, hsa-miR-4286, hsa-miR-4287, hsa-miR-4291, hsa-miR-4292, hsa-miR-4293,
hsa-miR-4295, hsa-miR-4298, hsa-miR-4301, hsa-miR-4302, hsa-miR-4306, hsa-miR-4307, hsa-miR-4308, hsa-miR-4310, hsa-miR-4311, hsa-miR-4314, hsa-miR-4318, hsa-miR-4320, hsa-miR-4324, hsa-miR-4328, hsa-miR-433-5p, hsa-miR-4330, hsa-miR-4421, hsa-miR-4423-3p, hsa-miR-4423-5p, hsa-miR-4428, hsa-miR-4430, hsa-miR-4432, hsa-miR-4433a-3p, hsa-miR-4433b-5p, hsa-miR-4434,
hsa-miR-4435, hsa-miR-4436a, hsa-miR-4436b-3p, hsa-miR-4437, hsa-miR-4441, hsa-miR-4446-3p, hsa-miR-4447, hsa-miR-4452, hsa-miR-4455, hsa-miR-4458, hsa-miR-4464, hsa-miR-4465, hsa-miR-4469, hsa-miR-4470, hsa-miR-4472, hsa-miR-4474-3p, hsa-miR-4475, hsa-miR-4476, hsa-miR-4478, hsa-miR-4481, hsa-miR-4483, hsa-miR-4485-5p, hsa-miR-4486, hsa-miR-4487, hsa-miR-4492,
hsa-miR-4494, hsa-miR-4496, hsa-miR-4498, hsa-miR-4500, hsa-miR-4501, hsa-miR-4502, hsa-miR-4505, hsa-miR-4508, hsa-miR-450a-1-3p, hsa-miR-450b-3p, hsa-miR-450b-5p, hsa-miR-4514, hsa-miR-4516, hsa-miR-4519, hsa-miR-451b, hsa-miR-452-5p, hsa-miR-4520-3p, hsa-miR-4522, hsa-miR-4524a-3p, hsa-miR-4524a-5p, hsa-miR-4524b-3p, hsa-miR-4524b-5p, hsa-miR-4525, hsa-miR-4530, hsa-miR-4533,
hsa-miR-4534, hsa-miR-4536-5p, hsa-miR-4537, hsa-miR-454-3p, hsa-miR-4540, hsa-miR-455-3p, hsa-miR-4632-3p, hsa-miR-4632-5p, hsa-miR-4635, hsa-miR-4638-5p, hsa-miR-4639-3p, hsa-miR-4643, hsa-miR-4644, hsa-miR-4645-3p, hsa-miR-4645-5p, hsa-miR-4646-5p, hsa-miR-4649-3p, hsa-miR-4649-5p, hsa-miR-4655-5p, hsa-miR-4656, hsa-miR-4659a-3p, hsa-miR-4659a-5p, hsa-miR-4659b-3p, hsa-miR-4659b-5p, hsa-miR-4661-5p,
hsa-miR-4662a-5p, hsa-miR-4663, hsa-miR-4665-3p, hsa-miR-4667-3p, hsa-miR-4667-5p, hsa-miR-4668-5p, hsa-miR-4671-3p, hsa-miR-4673, hsa-miR-4674, hsa-miR-4675, hsa-miR-4676-3p, hsa-miR-4680-3p, hsa-miR-4680-5p, hsa-miR-4684-5p, hsa-miR-4685-3p, hsa-miR-4690-3p, hsa-miR-4691-5p, hsa-miR-4692, hsa-miR-4695-3p, hsa-miR-4695-5p, hsa-miR-4696, hsa-miR-4698, hsa-miR-4699-3p, hsa-miR-4699-5p, hsa-miR-4700-3p,
hsa-miR-4700-5p, hsa-miR-4701-3p, hsa-miR-4701-5p, hsa-miR-4703-3p, hsa-miR-4703-5p, hsa-miR-4705, hsa-miR-4706, hsa-miR-4707-3p, hsa-miR-4707-5p, hsa-miR-4709-3p, hsa-miR-4710, hsa-miR-4713-5p, hsa-miR-4714-5p, hsa-miR-4716-5p, hsa-miR-4719, hsa-miR-4722-3p, hsa-miR-4722-5p, hsa-miR-4723-3p, hsa-miR-4724-5p, hsa-miR-4725-5p, hsa-miR-4726-3p, hsa-miR-4728-5p, hsa-miR-4731-3p, hsa-miR-4731-5p, hsa-miR-4733-3p,
hsa-miR-4733-5p, hsa-miR-4735-5p, hsa-miR-4736, hsa-miR-4738-3p, hsa-miR-4739, hsa-miR-4741, hsa-miR-4742-5p, hsa-miR-4743-3p, hsa-miR-4743-5p, hsa-miR-4745-5p, hsa-miR-4747-5p, hsa-miR-4748, hsa-miR-4749-5p, hsa-miR-4750-3p, hsa-miR-4753-3p, hsa-miR-4755-3p, hsa-miR-4755-5p, hsa-miR-4756-3p, hsa-miR-4756-5p, hsa-miR-4757-5p, hsa-miR-4758-3p, hsa-miR-4758-5p, hsa-miR-4759, hsa-miR-4762-3p, hsa-miR-4762-5p,
hsa-miR-4763-3p, hsa-miR-4764-3p, hsa-miR-4764-5p, hsa-miR-4766-5p, hsa-miR-4768-3p, hsa-miR-4768-5p, hsa-miR-4770, hsa-miR-4772-3p, hsa-miR-4774-3p, hsa-miR-4775, hsa-miR-4776-3p, hsa-miR-4778-5p, hsa-miR-4780, hsa-miR-4781-3p, hsa-miR-4784, hsa-miR-4786-5p, hsa-miR-4787-5p, hsa-miR-4789-3p, hsa-miR-4789-5p, hsa-miR-4793-3p, hsa-miR-4794, hsa-miR-4795-5p, hsa-miR-4796-3p, hsa-miR-4797-5p, hsa-miR-4798-5p,
hsa-miR-4800-5p, hsa-miR-4801, hsa-miR-4804-3p, hsa-miR-483-3p, hsa-miR-483-5p, hsa-miR-484, hsa-miR-490-3p, hsa-miR-491-5p, hsa-miR-492, hsa-miR-494-3p, hsa-miR-495-3p, hsa-miR-495-5p, hsa-miR-496, hsa-miR-497-5p, hsa-miR-498-5p, hsa-miR-499b-5p, hsa-miR-5000-3p, hsa-miR-5000-5p, hsa-miR-5001-5p, hsa-miR-5003-3p, hsa-miR-5004-3p, hsa-miR-5006-3p, hsa-miR-5007-5p, hsa-miR-500a-3p, hsa-miR-500a-5p,
hsa-miR-500b-3p, hsa-miR-501-3p, hsa-miR-5010-3p, hsa-miR-5010-5p, hsa-miR-5011-5p, hsa-miR-502-3p, hsa-miR-503-5p, hsa-miR-504-3p, hsa-miR-504-5p, hsa-miR-505-3p, hsa-miR-505-5p, hsa-miR-506-3p, hsa-miR-507, hsa-miR-508-5p, hsa-miR-5087, hsa-miR-5088-3p, hsa-miR-5088-5p, hsa-miR-5089-5p, hsa-miR-5094, hsa-miR-511-3p, hsa-miR-512-5p, hsa-miR-513c-5p, hsa-miR-514a-3p, hsa-miR-514a-5p, hsa-miR-514b-3p,
hsa-miR-514b-5p, hsa-miR-515-5p, hsa-miR-5187-3p, hsa-miR-518a-5p, hsa-miR-5190, hsa-miR-5192, hsa-miR-5193, hsa-miR-5195-3p, hsa-miR-5195-5p, hsa-miR-5196-5p, hsa-miR-519a-3p, hsa-miR-519b-3p, hsa-miR-519c-3p, hsa-miR-519d-3p, hsa-miR-519d-5p, hsa-miR-519e-5p, hsa-miR-520a-3p, hsa-miR-520a-5p, hsa-miR-520b-3p, hsa-miR-520c-3p, hsa-miR-520d-3p, hsa-miR-520e-3p, hsa-miR-520f-3p, hsa-miR-520g-3p, hsa-miR-520h,
hsa-miR-525-5p, hsa-miR-526b-3p, hsa-miR-526b-5p, hsa-miR-527, hsa-miR-532-3p, hsa-miR-541-5p, hsa-miR-542-3p, hsa-miR-544b, hsa-miR-545-3p, hsa-miR-548a-3p, hsa-miR-548a-5p, hsa-miR-548aa, hsa-miR-548ab, hsa-miR-548ac, hsa-miR-548ad-5p, hsa-miR-548ae-5p, hsa-miR-548ah-5p, hsa-miR-548aj-5p, hsa-miR-548ak, hsa-miR-548am-5p, hsa-miR-548ap-3p, hsa-miR-548ap-5p, hsa-miR-548aq-5p, hsa-miR-548ar-3p, hsa-miR-548ar-5p,
hsa-miR-548as-3p, hsa-miR-548as-5p, hsa-miR-548at-3p, hsa-miR-548au-5p, hsa-miR-548av-3p, hsa-miR-548aw, hsa-miR-548ay-3p, hsa-miR-548ay-5p, hsa-miR-548az-3p, hsa-miR-548az-5p, hsa-miR-548b-5p, hsa-miR-548bb-3p, hsa-miR-548bb-5p, hsa-miR-548c-3p, hsa-miR-548c-5p, hsa-miR-548d-3p, hsa-miR-548d-5p, hsa-miR-548e-3p, hsa-miR-548e-5p, hsa-miR-548f-3p, hsa-miR-548f-5p, hsa-miR-548g-3p, hsa-miR-548g-5p, hsa-miR-548h-3p, hsa-miR-548h-5p,
hsa-miR-548i, hsa-miR-548j-5p, hsa-miR-548l, hsa-miR-548m, hsa-miR-548n, hsa-miR-548o-3p, hsa-miR-548o-5p, hsa-miR-548s, hsa-miR-548t-3p, hsa-miR-548t-5p, hsa-miR-548w, hsa-miR-548x-5p, hsa-miR-548y, hsa-miR-548z, hsa-miR-549a-3p, hsa-miR-550a-3-5p, hsa-miR-550a-3p, hsa-miR-550a-5p, hsa-miR-550b-2-5p, hsa-miR-550b-3p, hsa-miR-551b-5p, hsa-miR-552-5p, hsa-miR-554, hsa-miR-557, hsa-miR-5571-5p,
hsa-miR-5579-5p, hsa-miR-558, hsa-miR-5580-3p, hsa-miR-5582-3p, hsa-miR-5582-5p, hsa-miR-5583-3p, hsa-miR-5586-5p, hsa-miR-5587-3p, hsa-miR-5589-3p, hsa-miR-559, hsa-miR-5590-3p, hsa-miR-5590-5p, hsa-miR-564, hsa-miR-567, hsa-miR-5681b, hsa-miR-5682, hsa-miR-5683, hsa-miR-5685, hsa-miR-5688, hsa-miR-5689, hsa-miR-5692a, hsa-miR-5693, hsa-miR-5695, hsa-miR-5697, hsa-miR-5698,
hsa-miR-5699-3p, hsa-miR-5699-5p, hsa-miR-570-3p, hsa-miR-5701, hsa-miR-5702, hsa-miR-5703, hsa-miR-5707, hsa-miR-5708, hsa-miR-572, hsa-miR-573, hsa-miR-574-5p, hsa-miR-576-5p, hsa-miR-577, hsa-miR-5787, hsa-miR-579-3p, hsa-miR-580-3p, hsa-miR-583, hsa-miR-588, hsa-miR-590-3p, hsa-miR-593-3p, hsa-miR-593-5p, hsa-miR-595, hsa-miR-600, hsa-miR-603, hsa-miR-605-5p,
hsa-miR-6073, hsa-miR-6075, hsa-miR-6077, hsa-miR-6079, hsa-miR-6080, hsa-miR-6086, hsa-miR-6088, hsa-miR-610, hsa-miR-611, hsa-miR-6124, hsa-miR-6131, hsa-miR-6132, hsa-miR-6134, hsa-miR-614, hsa-miR-615-3p, hsa-miR-616-3p, hsa-miR-616-5p, hsa-miR-618, hsa-miR-619-5p, hsa-miR-622, hsa-miR-623, hsa-miR-627-3p, hsa-miR-629-3p, hsa-miR-629-5p, hsa-miR-636,
hsa-miR-641, hsa-miR-642a-3p, hsa-miR-642a-5p, hsa-miR-642b-3p, hsa-miR-646, hsa-miR-649, hsa-miR-6499-3p, hsa-miR-650, hsa-miR-6501-3p, hsa-miR-6501-5p, hsa-miR-6502-3p, hsa-miR-6504-3p, hsa-miR-6506-5p, hsa-miR-6510-3p, hsa-miR-6511a-5p, hsa-miR-6512-3p, hsa-miR-6513-5p, hsa-miR-6514-3p, hsa-miR-6515-3p, hsa-miR-6516-3p, hsa-miR-6516-5p, hsa-miR-652-3p, hsa-miR-655-3p, hsa-miR-657, hsa-miR-659-3p,
hsa-miR-660-3p, hsa-miR-661, hsa-miR-662, hsa-miR-663a, hsa-miR-663b, hsa-miR-664a-5p, hsa-miR-664b-3p, hsa-miR-665, hsa-miR-6715a-3p, hsa-miR-6715b-3p, hsa-miR-6715b-5p, hsa-miR-6720-5p, hsa-miR-6721-5p, hsa-miR-6722-3p, hsa-miR-6727-3p, hsa-miR-6728-3p, hsa-miR-6728-5p, hsa-miR-6729-5p, hsa-miR-6731-5p, hsa-miR-6733-5p, hsa-miR-6734-3p, hsa-miR-6735-5p, hsa-miR-6736-3p, hsa-miR-6736-5p, hsa-miR-6739-5p,
hsa-miR-6741-3p, hsa-miR-6742-3p, hsa-miR-6742-5p, hsa-miR-6743-3p, hsa-miR-6744-3p, hsa-miR-6745, hsa-miR-6747-3p, hsa-miR-6747-5p, hsa-miR-6748-5p, hsa-miR-6749-3p, hsa-miR-6750-3p, hsa-miR-6752-3p, hsa-miR-6752-5p, hsa-miR-6754-5p, hsa-miR-6756-3p, hsa-miR-6756-5p, hsa-miR-6758-3p, hsa-miR-6760-3p, hsa-miR-6760-5p, hsa-miR-6762-5p, hsa-miR-6763-3p, hsa-miR-6764-5p, hsa-miR-6766-5p, hsa-miR-6769a-5p, hsa-miR-6769b-3p,
hsa-miR-6769b-5p, hsa-miR-6770-5p, hsa-miR-6771-3p, hsa-miR-6773-3p, hsa-miR-6775-3p, hsa-miR-6776-5p, hsa-miR-6778-3p, hsa-miR-6779-3p, hsa-miR-6779-5p, hsa-miR-6780a-5p, hsa-miR-6780b-3p, hsa-miR-6781-3p, hsa-miR-6783-5p, hsa-miR-6785-5p, hsa-miR-6787-3p, hsa-miR-6787-5p, hsa-miR-6788-3p, hsa-miR-6788-5p, hsa-miR-6791-3p, hsa-miR-6791-5p, hsa-miR-6792-3p, hsa-miR-6794-3p, hsa-miR-6795-3p, hsa-miR-6795-5p, hsa-miR-6796-5p,
hsa-miR-6797-5p, hsa-miR-6800-3p, hsa-miR-6804-3p, hsa-miR-6807-5p, hsa-miR-6808-3p, hsa-miR-6808-5p, hsa-miR-6809-3p, hsa-miR-6811-3p, hsa-miR-6817-3p, hsa-miR-6818-3p, hsa-miR-6818-5p, hsa-miR-6820-3p, hsa-miR-6822-3p, hsa-miR-6823-3p, hsa-miR-6825-5p, hsa-miR-6826-3p, hsa-miR-6827-3p, hsa-miR-6829-3p, hsa-miR-6829-5p, hsa-miR-6831-5p, hsa-miR-6832-3p, hsa-miR-6833-3p, hsa-miR-6836-3p, hsa-miR-6836-5p, hsa-miR-6838-3p,
hsa-miR-6838-5p, hsa-miR-6840-3p, hsa-miR-6841-3p, hsa-miR-6842-5p, hsa-miR-6843-3p, hsa-miR-6844, hsa-miR-6845-3p, hsa-miR-6845-5p, hsa-miR-6847-3p, hsa-miR-6848-3p, hsa-miR-6849-3p, hsa-miR-6849-5p, hsa-miR-6851-3p, hsa-miR-6851-5p, hsa-miR-6855-5p, hsa-miR-6856-3p, hsa-miR-6859-5p, hsa-miR-6864-3p, hsa-miR-6867-3p, hsa-miR-6867-5p, hsa-miR-6868-3p, hsa-miR-6869-5p, hsa-miR-6871-3p, hsa-miR-6871-5p, hsa-miR-6872-3p,
hsa-miR-6873-3p, hsa-miR-6875-3p, hsa-miR-6876-5p, hsa-miR-6878-3p, hsa-miR-6878-5p, hsa-miR-6879-3p, hsa-miR-6879-5p, hsa-miR-6880-5p, hsa-miR-6883-5p, hsa-miR-6884-3p, hsa-miR-6885-3p, hsa-miR-6885-5p, hsa-miR-6887-3p, hsa-miR-6887-5p, hsa-miR-6888-3p, hsa-miR-6888-5p, hsa-miR-6889-3p, hsa-miR-6890-3p, hsa-miR-6890-5p, hsa-miR-6892-3p, hsa-miR-6892-5p, hsa-miR-6893-5p, hsa-miR-6895-3p, hsa-miR-7-1-3p, hsa-miR-7-2-3p,
hsa-miR-7-5p, hsa-miR-7106-3p, hsa-miR-7106-5p, hsa-miR-7107-5p, hsa-miR-7108-3p, hsa-miR-7108-5p, hsa-miR-7109-5p, hsa-miR-7110-3p, hsa-miR-7110-5p, hsa-miR-7111-3p, hsa-miR-7113-3p, hsa-miR-7114-3p, hsa-miR-7114-5p, hsa-miR-7152-5p, hsa-miR-7155-3p, hsa-miR-7157-5p, hsa-miR-7158-3p, hsa-miR-7158-5p, hsa-miR-7160-5p, hsa-miR-7162-3p, hsa-miR-744-3p, hsa-miR-744-5p, hsa-miR-759, hsa-miR-761, hsa-miR-762,
hsa-miR-765, hsa-miR-766-3p, hsa-miR-766-5p, hsa-miR-767-5p, hsa-miR-769-3p, hsa-miR-769-5p, hsa-miR-7703, hsa-miR-7843-5p, hsa-miR-7844-5p, hsa-miR-7852-3p, hsa-miR-7855-5p, hsa-miR-7973, hsa-miR-7974, hsa-miR-7977, hsa-miR-8055, hsa-miR-8063, hsa-miR-8064, hsa-miR-8068, hsa-miR-8069, hsa-miR-8079, hsa-miR-8081, hsa-miR-8082, hsa-miR-8083, hsa-miR-8085, hsa-miR-8087,
hsa-miR-8089, hsa-miR-8485, hsa-miR-873-5p, hsa-miR-875-3p, hsa-miR-877-3p, hsa-miR-887-5p, hsa-miR-891a-3p, hsa-miR-891b, hsa-miR-892c-3p, hsa-miR-9-5p, hsa-miR-922, hsa-miR-924, hsa-miR-92a-2-5p, hsa-miR-92a-3p, hsa-miR-92b-3p, hsa-miR-92b-5p, hsa-miR-93-3p, hsa-miR-93-5p, hsa-miR-935, hsa-miR-937-3p, hsa-miR-937-5p, hsa-miR-939-3p, hsa-miR-940, hsa-miR-942-3p, hsa-miR-942-5p,
hsa-miR-9500, hsa-miR-96-5p, hsa-miR-98-5p
